Gene list: Hepatoblastoma
Species: Homo sapiens
Database: Enrichr library Rare Diseases AutoRIF ARCHS4 Predictions
Set type: genes associated with a disease
Resource: https://amp.pharm.mssm.edu/geneshot/

Genes (200):
SERPINA4, SLC38A10, SEC16B, HPD, PAH, FGG, SEPTIN9, AHSG, ARHGEF10L, HNF4A, OGFR, EPHX1, TJP2, CFB, TAOK2, MLXIPL, TF, GJB1, ACSL4, SURF4, APOC1, RAB35, SEMA4G, SLC4A2, VAV2,
DUSP9, APOB, RAB5C, MGAT1, AMBP, GAA, SPSB1, HGFAC, APOC4-APOC2, HP, APOH, SERPINA11, FURIN, ORM2, SAA4, GLUD1, LRRC59, SLC16A3, NECTIN2, INF2, ABCD1, C2, MBL2, C5, GANAB,
FGA, CFI, IGF2R, F7, RP11-903H12.5, C2orf72, RAB17, SRC, OAF, NOMO1, TNIP1, CERS2, ALB, PACSIN2, TM4SF5, ERF, A1CF, SERPINA5, HPX, MST1, GRN, PLXNB2, ITIH2, GRINA, PDIA4,
PCK2, ASGR2, HGD, TMBIM1, IGFBP1, ITIH1, SERPINA1, SLC39A14, C8A, SDF4, SERPINA7, GLYCTK, ITIH3, NOMO2, SUPT6H, ORM1, IL13RA1, NUCB1, SLC5A9, PROC, APOC3, BAG6, FMO5, CTSA, HPR,
MST1P2, HPN, CYP4F12, ASGR1, SEC61A1, PRODH2, ENTPD5, FGB, FTCD, ZDHHC5, SLC38A3, TMEM37, SLC2A2, PLCB3, F11, A2M, CHMP4B, SLC12A4, ANG, P4HB, CPB2, NAGLU, POR, SLC26A1, LRP5,
NR1H4, G6PC1, AGFG2, SMG5, KIAA2013, LASP1, MAT1A, F5, DNM2, FLII, UGT2B10, PC, H6PD, ACOX2, ABCG8, EPS8L2, TM9SF4, APOA2, SQSTM1, NOP9, PLG, C4A, LAMP1, SZRD1, LSS,
HNMT, HDLBP, SNTB1, CLUH, C3, NR1I2, OTC, MOGS, ALDH4A1, ASL, TMEM63B, VTN, UGT2B7, MAPKAPK2, CLPTM1, SEPHS2, OSGIN1, APH1A, MGAT4B, ADH6, TNS3, F2, C8B, C4B_2, ABCC2,
APOM, ISY1-RAB43, EIF4G1, SERPINC1, UPF1, AGT, SELENOP, GLTPD2, SERPIND1, CYP27A1, TMEM214, ATRN, SMLR1, PCYT2, KNG1, TGOLN2, RRBP1, FABP1, KHNYN, SERPINF2, AKT1S1, FGL1, FGFR4, SLC39A7, APOA5
